SYT15
Homo sapiens, miEAA, miRTarBase mature

microRNAs (22):
- hsa-miR-375-3p
- hsa-miR-6797-5p
- hsa-miR-143-5p
- hsa-miR-7851-3p
- hsa-miR-6808-5p
- hsa-miR-490-3p
- hsa-miR-4768-3p
- hsa-miR-3929
- hsa-miR-485-5p
- hsa-miR-6804-5p
- hsa-miR-940
- hsa-miR-1249-5p
- hsa-miR-665
- hsa-miR-4478
- hsa-miR-6499-3p
- hsa-miR-6893-5p
- hsa-miR-1827
- hsa-miR-6884-5p
- hsa-miR-3192-5p
- hsa-miR-4649-3p
- hsa-miR-4722-5p
- hsa-miR-7160-5p
